GO term: modification of postsynaptic structure
Species: Canis lupus familiaris
Database: Gene Ontology annotations
Description: Any process that modifies the structure of a postsynapse.
Identifier: GO:0099010
Parent terms: is a modification of synaptic structure
Child terms with annotated genes: modification of postsynaptic actin cytoskeleton (6); modification of dendritic spine (2)
Aspect: biological process
Evidence codes: IEA electronic annotation

Genes annotated directly: involved in, IEA (4):
ARHGAP44, DLGAP3, DLGAP4, FILIP1

Further genes annotated to more specific terms (7):
CTTN, CTNNA2, WASF1, WASF3, SYNPO, SPTB, DIXDC1
